# regulation of nitric oxide biosynthetic process

Organism: Bos taurus
Source: Gene Ontology annotations
Aspect: biological process
Evidence codes: IEA electronic annotation

Any process that modulates the frequency, rate or extent of the chemical reactions and pathways resulting in the formation of nitric oxide.

Genes annotated directly (2):
- CX3CR1 (C-X3-C motif chemokine receptor 1): involved in, IEA
- NOSIP (nitric oxide synthase interacting protein): involved in, IEA

Further genes annotated to more specific terms (23):
PKD2 PRL APOE KLF4 SMAD3 DDAH2 TLR6 CLEC7A ATP2B4 DDAH1 OPRM1 PTGIS ZC3H12A HSP90AA1 IFNG ROCK2 AGXT2 IL1B ASS1 IL10 AKT1 ESR1 ASL

Identifier: GO:0045428
Synonyms: regulation of nitric oxide anabolism; regulation of nitric oxide biosynthesis; regulation of nitric oxide formation; regulation of nitric oxide synthesis
Parent terms: is a regulation of biosynthetic process; is a regulation of nitric oxide metabolic process
Regulates: regulates nitric oxide biosynthetic process
Child terms with annotated genes: negative regulation of nitric oxide biosynthetic process (6); positive regulation of nitric oxide biosynthetic process (17)
